Organism: Xenopus laevis
Source: Gene Ontology annotations
Aspect: molecular function
Evidence codes: IEA electronic annotation

Genes annotated directly (1):
- mthfs.L: enables, IEA

GO term: 5-formyltetrahydrofolate cyclo-ligase activity
Catalysis of the reaction: 5-formyltetrahydrofolate + ATP = 5,10-methenyltetrahydrofolate + ADP + H+ + phosphate.
Identifier: GO:0030272
Parent terms: is a cyclo-ligase activity
